GO term: methylenetetrahydrofolate dehydrogenase (NADP+) activity
Species: Candidozyma auris
Database: Gene Ontology annotations
Description: Catalysis of the reaction: (6R)-5,10-methylene-5,6,7,8-tetrahydrofolate + NADP+ = (6R)-5,10-methenyltetrahydrofolate + NADPH.
Identifier: GO:0004488
Parent terms: is a oxidoreductase activity, acting on the CH-NH group of donors, NAD or NADP as acceptor
Aspect: molecular function
Evidence codes: IEA electronic annotation

Genes annotated directly: enables, IEA (5):
CJI97_005207 CJI97_004280 B9J08_004215 CJI97_002730 B9J08_002677
